Compound: adenosine
Species: Rattus norvegicus
Database: DrugCentral

Targets (4):
- Adora2b (adenosine A2B receptor): pKi 8.3; gpcr
- Adora2a (adenosine A2a receptor): pKi 7.52; gpcr
- Adora1 (adenosine A1 receptor): pKi 8.29; gpcr
- Adora3 (adenosine A3 receptor): pKi 7; gpcr
